itga5
Homo sapiens, Harmonizome dataset GeneRIF Biological Term Annotations

integrin, alpha 5 (fibronectin receptor, alpha polypeptide). The product of this gene belongs to the integrin alpha chain family. Integrins are heterodimeric integral membrane proteins composed of an alpha chain and a beta chain. This gene encodes the integrin alpha 5 chain. Alpha chain 5 undergoes post-translational cleavage in the extracellular domain to yield disulfide-linked light and heavy chains that join with beta 1 to form a fibronectin receptor. In addition to adhesion, integrins are known to participate in cell-surface mediated signalling. Integrin alpha 5 and integrin alpha V chains are produced by distinct genes. [provided by RefSeq, Jan 2015] (NCBI Entrez Gene Database, 3678)

Set type: biological term
Association: gene-biological term associations from literature-supported statements describing functions of genes
Measurement: association by literature curation

Genes (9):
- PIK3CA (phosphatidylinositol-4,5-bisphosphate 3-kinase catalytic subunit alpha)
- ITGA5 (integrin subunit alpha 5)
- CSF1 (colony stimulating factor 1)
- MIR92A1 (microRNA 92a-1)
- MIR148B (microRNA 148b)
- NRAS (NRAS proto-oncogene, GTPase)
- ROCK1 (Rho associated coiled-coil containing protein kinase 1)
- GRB2 (growth factor receptor bound protein 2)
- SRC (SRC proto-oncogene, non-receptor tyrosine kinase)
